# dna polymerase complex

Organism: Homo sapiens
Source: Harmonizome dataset COMPARTMENTS Curated Protein Localization Evidence Scores
Set type: cellular component
Association: protein-cellular component associations by integrating evidence from manual literature curation
Measurement: association by literature curation

A protein complex that possesses DNA polymerase activity and is involved in template directed synthesis of DNA. (Gene Ontology, GO_0042575)

Genes (13):
CRCP, POLE4, POLE2, POLE, REV3L, POLE3, CHRAC1, MAD2L2, POLD3, NEXMIF, POLD1, POLG, POLD2
